Organism: Rattus norvegicus
Source: miEAA, miRWalk GO mature

microRNAs (2):
rno-miR-29a-3p, rno-miR-146a-5p

microRNA set: GO0060391 positive regulation of smad protein import into nucleus
